Ogden syndrome
Drosophila melanogaster, Alliance of Genome Resources disease annotations

A syndrome characterized by postnatal growth failure, severely delayed psychomotor development, variable dysmorphic features, and hypotonia and has material basis in X-linked recessive or X-linked dominant mutation in the NAA10 gene on chromosome Xq28.

Identifier: DOID:0050781
Synonyms: N-alpha-acetyltransferase; NATD; N-terminal acetyltransferase deficiency; OGDNS; X-linked malformation and infantile lethality syndrome
Parent terms: is a X-linked monogenic disease; is a syndrome; is a carbohydrate metabolic disorder; is a N Acetyltransferase Deficiency; is a Growth Disorders; is a Multiple Abnormalities; is a Developmental Disabilities; is a Psychomotor Disorders
Evidence codes: IEA electronic annotation

Associated genes (1):
- vnc (variable nurse cells): implicated via orthology, IEA based on ARD1 (Sce), NAA10 (Hsa)
